Organism: Gallus gallus
Source: Gene Ontology annotations
Aspect: biological process
Evidence codes: IEA electronic annotation; ISA sequence alignment

Genes annotated directly (1):
- TGFBR2 (transforming growth factor beta receptor 2): involved in, ISA PMID:8167376

Genes annotated directly: involved in, IEA (13):
- PDGFRB (platelet derived growth factor receptor beta)
- PARK7 (Parkinsonism associated deglycase)
- MAPK14 (mitogen-activated protein kinase 14)
- CBR3 (carbonyl reductase 3)
- CD36 (CD36 molecule)
- THBS1 (thrombospondin 1)
- ZC3H12A (zinc finger CCCH-type containing 12A)
- GRB2 (growth factor receptor bound protein 2)
- DCXR (dicarbonyl and L-xylulose reductase)
- RNF41 (ring finger protein 41)
- NFE2L2 (nuclear factor, erythroid 2 like 2)
- AGT (angiotensinogen)
- PID1 (phosphotyrosine interaction domain containing 1)

Further genes annotated to more specific terms (5):
CYBA TLR4 ITGB2 A0A8V0XYT9 FAS

GO term: positive regulation of reactive oxygen species metabolic process
Any process that activates or increases the frequency, rate or extent of reactive oxygen species metabolic process.
Identifier: GO:2000379
Synonyms: positive regulation of reactive oxygen species metabolism; positive regulation of ROS metabolic process
Parent terms: is a positive regulation of metabolic process; is a regulation of reactive oxygen species metabolic process
Regulates: positively regulates reactive oxygen species metabolic process
Child terms with annotated genes: positive regulation of superoxide anion generation (1); positive regulation of reactive oxygen species biosynthetic process (5)
